Relations of Homo sapiens IFNGR2 in curated interaction databases, through Pathway Commons

IFNGR2 interacts with ADIPOQ (IntAct/BioGRID) [PMID 32296183]; ANXA5 (HPRD) [PMID 16670301]; ATP5MC1 (BioGRID) [PMID 33961781]; BNIP3 (IntAct/BioGRID) [PMID 32296183]; BRICD5 (IntAct/BioGRID) [PMID 32296183]; BTNL8 (IntAct/BioGRID) [PMID 32296183]; C4A (BioGRID) [PMID 33961781]; CAMK2D (IntAct/BioGRID) [PMID 21988832]; CD302 (IntAct/BioGRID) [PMID 32296183]; CLDN19 (IntAct/BioGRID) [PMID 32296183]; CLEC7A (IntAct/BioGRID) [PMID 32296183]; COG1 (BioGRID) [PMID 33961781]; COG8 (BioGRID) [PMID 33961781]; CTNNB1 (BIND) [PMID 15304487]; CXCL9 (IntAct/BioGRID) [PMID 32296183]; CXCR4 (BioGRID) [PMID 33961781]; DENND4A (BIND) [PMID 14980218]; DNAJA3 (BioGRID/HPRD) [PMID 11679576]; E2F4 (BIND) [PMID 15525513, 15782160]; ELAVL1 (BioGRID) [PMID 19322201]; EMP3 (IntAct/BioGRID) [PMID 32296183]; ENTPD3 (IntAct/BioGRID) [PMID 32296183]; ERMP1 (IntAct/BioGRID) [PMID 32296183]; ESR1 (BIND) [PMID 15304487, 15345050, 16009131]; FOXA1 (BIND) [PMID 16009131].
IFNGR2 interacts with FUT8 (BioGRID) [PMID 33961781]; GIMAP5 (IntAct/BioGRID) [PMID 32296183]; GPR50 (BioGRID) [PMID 33961781]; H3-4 (BIND) [PMID 15680324]; H4C1 (BIND) [PMID 15345777]; H4C11 (BIND) [PMID 15345777]; H4C12 (BIND) [PMID 15345777]; H4C13 (BIND) [PMID 15345777]; H4C14 (BIND) [PMID 15345777]; H4C15 (BIND) [PMID 15345777]; H4C16 (BIND) [PMID 15345777]; H4C2 (BIND) [PMID 15345777]; H4C3 (BIND) [PMID 15345777]; H4C4 (BIND) [PMID 15345777]; H4C5 (BIND) [PMID 15345777]; H4C6 (BIND) [PMID 15345777]; H4C8 (BIND) [PMID 15345777]; H4C9 (BIND) [PMID 15345777]; HEATR6 (BIND) [PMID 16009131]; IFNG (BioGRID/HPRD) [PMID 7673114]; IFNGR1 (HPRD) [PMID 7673114]; INSIG2 (IntAct/BioGRID) [PMID 32296183]; JAGN1 (IntAct/BioGRID) [PMID 32296183]; JAK2 (BioGRID/HPRD) [PMID 7514165, 7673114]; KDSR (BioGRID) [PMID 33961781].
IFNGR2 interacts with LSMEM1 (BioGRID) [PMID 33961781]; MED1 (BIND) [PMID 15989967]; MED11 (BIND) [PMID 15989967]; MED19 (BIND) [PMID 15989967]; MED21 (BIND) [PMID 15989967]; MED25 (BIND) [PMID 15989967]; MPC2 (BioGRID) [PMID 33961781]; NR3C1 (HPRD) [PMID 8349631]; OMA1 (BioGRID) [PMID 33961781]; PADI4 (BIND) [PMID 15345777]; PEX13 (BioGRID) [PMID 33961781]; PIEZO1 (BioGRID) [PMID 33961781]; PMP22 (IntAct/BioGRID) [PMID 32296183]; POLR2A (BIND) [PMID 15899964, 16009131]; POMK (BioGRID) [PMID 33961781]; PRKAR2A (IntAct) [PMID 27621415]; RBL2 (BIND) [PMID 15525513]; RETREG3 (BioGRID) [PMID 33961781]; RPL37A (IntAct/BioGRID) [PMID 21988832]; RTN2 (BioGRID) [PMID 33961781]; RTP2 (IntAct/BioGRID) [PMID 32296183]; SEC22B (IntAct/BioGRID) [PMID 32296183]; SFT2D2 (IntAct/BioGRID) [PMID 32296183]; SFTPC (IntAct/BioGRID) [PMID 32296183]; SLC47A1 (BioGRID) [PMID 33961781].
IFNGR2 interacts with SLC52A1 (IntAct/BioGRID) [PMID 32296183]; SMIM11 (BioGRID) [PMID 33961781]; SMIM3 (IntAct/BioGRID) [PMID 32296183]; SOST (IntAct/BioGRID) [PMID 22206666]; SP1 (BIND) [PMID 14980218]; STRIT1 (IntAct) [PMID 32296183]; TAF1 (BIND) [PMID 15899964]; TMEM120B (IntAct/BioGRID) [PMID 32296183]; TMEM140 (IntAct/BioGRID) [PMID 32296183]; TMEM199 (IntAct/BioGRID) [PMID 32296183]; TMEM218 (IntAct/BioGRID) [PMID 32296183]; TMEM254 (IntAct/BioGRID) [PMID 32296183]; TMEM60 (IntAct/BioGRID) [PMID 32296183]; TMEM97 (IntAct/BioGRID) [PMID 32296183]; TP53 (BIND) [PMID 14980218]; TRARG1 (BioGRID) [PMID 32296183]; TREX1 (IntAct/BioGRID) [PMID 32296183]; TRIM25 (BioGRID) [PMID 29117863]; TSPAN2 (IntAct/BioGRID) [PMID 32296183]; UNC50 (IntAct/BioGRID) [PMID 32296183]; XYLT2 (BioGRID) [PMID 33961781]; ZDHHC24 (IntAct/BioGRID) [PMID 32296183].